Organism: Candida tropicalis MYA-3404
Source: Gene Ontology annotations
Aspect: biological process
Evidence codes: IEA electronic annotation

Genes annotated directly (1):
- ARO7: acts upstream of or within, IEA

GO term: chorismate metabolic process
The chemical reactions and pathways involving chorismate, the anion of (3R-trans)-3-((1-carboxyethenyl)oxy)-4-hydroxy-1,5-cyclohexadiene-1-carboxylic acid.
Identifier: GO:0046417
Synonyms: chorismate metabolism
Parent terms: is a dicarboxylic acid metabolic process
